Set: abnormal loop of henle ascending limb morphology
Species: Mus musculus (genes given as human orthologs)
Database: Harmonizome dataset MPO Gene-Phenotype Associations
Description: any structural anomaly of the distal part of the loop of Henle that is impermeable to water and actively pumps sodium out of the filtrate to generate the hypertonic interstitium that drives countercurrent exchange; it consists of an initial very thin segment lined by simple squamous epithelium followed by a distal thick segment lined by simple cuboidal epithelium (Mammalian Phenotype Ontology, MP_0011342)
Link: http://www.informatics.jax.org/searches/Phat.cgi?id=MP:0011342
Set type: phenotype
Association: gene-phenotype associations from phenotyping studies of knockout mice
Measurement: association by various assays depending on phenotype

Genes (3):
- INVS (inversin)
- MKS1 (MKS transition zone complex subunit 1)
- UMOD (uromodulin)
